Organism: Homo sapiens
Source: ChEA3 tissue library, pancreas
Content: genes co-expressed with the factor in samples of this tissue

Co-expressed genes (300):
KCNH2, ZMIZ1, TSHZ1, MYO1D, FYCO1, PSD, DIP2C, CBX7, SYT7, ATP6V0A1, PHF2, CERK, GNAO1, SCAMP5, PTPRN, IDS, BCL2L2, NFASC, EEIG1, MEF2D, GRIK5, LRIG1, ARHGEF37, CRMP1, BCL9,
SYT11, SMPD1, PI4KA, CRTC3, SLC23A2, PDZRN3, ANKH, PLPPR2, SUSD6, MRGPRE, MFSD6, BACE1, MADD, ZNF853, ZER1, SHISAL1, CDK5R2, UNC13A, MEF2A, ZCCHC14, SIK3, MAP6, PDGFRB, SYN1, NKX6-1,
HDAC5, RP3-403A15.5, RAB11FIP5, GGA2, DNAJB2, TPPP, SPECC1L, ABHD2, ARMCX4, SIK2, MAPKAPK2, IQSEC1, GNAS, TEF, CPLX2, DYNLL2, LONRF2, ATP2A3, MTMR3, EFCC1, SLC8A2, WFS1, VWA7, TP53INP2, ADGRG1,
TMEM63C, RXFP3, CELF3, BSN, NBR1, RAPH1, ARHGAP44, NFE2L1, ZZEF1, PCDHGA2, UNC5B, RAI2, PAPSS2, TGOLN2, FOXO1, CTDSP2, TPRG1L, SPRYD3, SLC6A6, FMN2, KIAA0408, LDLRAP1, PTPRN2, KLF13, WASL,
STXBP1, NKX2-3, NR3C2, INA, CACNA1H, RAP1GAP, DUSP8, EPAS1, RUNDC3A, DLG4, MAPK8IP1, TNS1, MAPRE3, AFF1, MPP2, JAK1, AMIGO1, TMEM179, CREB3L2, CACNG5, RNF103, ATP6V0CP3, SLC6A17, PGBD5, PLVAP,
TMEM8B, BAHD1, FGFR1, STAT3, TMOD1, ANGPTL2, PNMA1, CD81, ALPK3, CAMK2N2, GNAQ, EPB41L3, KIF5A, ELAPOR1, TAB2, ZHX3, PPP2CB, FBXW4, COL15A1, JAZF1, PHC2, CYB561D1, PKD2, SLC5A1, HIPK1,
CAND2, XPC, GLIS3, UBL3, ADD1, CACNA2D2, EMC10, CMTM4, AKAP11, PCSK2, SCARB2, CDH22, PINK1, ZMYND11, IQSEC3, KCND3, ATP9A, TSHZ3, CD93, PALLD, RGL1, PTPRM, SEC24D, ARHGAP1, MAN2A2,
COG1, RETREG2, MARCHF8, MTSS2, NYAP1, ACVR1B, ZNF275, ZNF592, NRCAM, BAIAP3, PGRMC2, TXNDC11, FOXP4, SCG3, VGF, MAP1A, SNAP91, AL049829.1, WAC, ARHGAP35, ARNT2, FOXN3, SAP30L, NCKAP1, SNX9,
GABRB3, KIF13A, RCAN2, ADCY1, SEZ6L2, COL5A3, ATP6V1B2, KCNK3, CLU, APBA1, SCRT1, FOXJ3, CBX6, BMI1, LIMCH1, NAV1, DENND11, COBL, HEYL, TUNAR, GPRIN1, UBXN6, SORT1, SPIRE1, VWA5A,
SCMH1, BCL2L11, ITM2B, SHISA6, DCLK2, CNNM3, RNF19B, PLEKHM2, AGAP1, ABCC8, MEGF9, TNKS, MAFB, TAPT1, KIF5C, SYT13, MTSS1, MAGEL2, VPS26B, CREBL2, SMARCA2, BICRAL, KCNMA1, PARM1, SGPP2,
TBC1D9B, ATXN1L, TMOD2, TNKS2, SEPTIN3, CAMTA2, AFF4, RGP1, GPR148, RAP1GAP2, SYNPO, INSYN1, YPEL2, TBC1D9, SOWAHA, NPTXR, ATP6AP1, ACVR1, PDPK1, UBQLN2, PPP1R3F, MXRA7, GNB1, ZFAND3, BCOR,
LGI3, TOX, PRUNE2, PALM2AKAP2, GSTM3P1, NACAD, FAM222A, NR2C2, SMG7, EPM2AIP1, CDC50B, INSM1, SMOC1, TECPR2, PEX5, SYBU, KLHL42, WHRN, RAB27A, GPRASP1, RAB39B, KLHDC10, FOXJ2, DUSP3, MAP3K2

Transcription factor: ZBTB4 (zinc finger and BTB domain containing 4)
